Organism: Gallus gallus
Source: Gene Ontology annotations
Aspect: molecular function
Evidence codes: IBA biological aspect of ancestor; IEA electronic annotation

Genes annotated directly (1):
- LOC121106449: enables, IBA; IEA

GO term: androsterone dehydrogenase [NAD(P)+] activity
Catalysis of the reaction: NAD(P)+ + androsterone = NAD(P)H + H+ + 5-alpha-androstane-3,17-dione.
Identifier: GO:0047023
Parent terms: is a steroid dehydrogenase activity, acting on the CH-OH group of donors, NAD or NADP as acceptor
